chr7 30289794 30289890
Homo sapiens, miEAA, miRBase Cluster precursor

microRNAs (2):
- hsa-mir-550a-1
- hsa-mir-550b-1
